Relations of Homo sapiens NOTUM in curated interaction databases, through Pathway Commons

NOTUM interacts with GPC3 (IntAct/DIP) [PMID 25731175]; WNT3A (IntAct/DIP) [PMID 25731175]; WNT7A (IntAct/DIP) [PMID 25731175]; ZNF655 (IntAct/BioGRID) [PMID 32296183].